# chronic venous insufficiency

Organism: Danio rerio
Source: Alliance of Genome Resources disease annotations
Evidence codes: IEA electronic annotation

A venous insufficiency that is characterized by lower extremity swelling, hyperpigmentation, pruritus and venous ulceration caused by blood pooling in the veins.

Associated genes (3):
- cat (catalase): marker via orthology, IEA based on CAT (Hsa)
- pecam1a (platelet and endothelial cell adhesion molecule 1a): marker via orthology, IEA based on PECAM1 (Hsa)
- pecam1b (platelet and endothelial cell adhesion molecule 1b): marker via orthology, IEA based on PECAM1 (Hsa)

Identifier: DOID:0050853
Synonyms: Chronic Venous Disease; Chronic Venous Insufficiencies
Parent terms: is a venous insufficiency
